detoxification of copper ion (GO:0010273)
Homo sapiens, miEAA, GO Annotations indirect mature

microRNAs (41):
hsa-miR-3529-3p, hsa-miR-5688, hsa-miR-5680, hsa-miR-3065-5p, hsa-miR-5583-3p, hsa-miR-6867-5p, hsa-miR-92b-3p, hsa-miR-3674, hsa-miR-32-5p, hsa-miR-190a-3p, hsa-miR-222-3p, hsa-miR-4517, hsa-miR-3929, hsa-miR-6806-5p, hsa-miR-7-2-3p, hsa-miR-567, hsa-miR-3924, hsa-miR-297, hsa-miR-335-5p, hsa-miR-5580-3p, hsa-miR-4478, hsa-miR-26b-5p, hsa-miR-493-5p, hsa-miR-122-5p, hsa-miR-7-1-3p,
hsa-miR-203a-3p, hsa-miR-511-3p, hsa-miR-223-5p, hsa-miR-5579-5p, hsa-miR-1257, hsa-miR-92a-3p, hsa-miR-320a-3p, hsa-miR-135b-3p, hsa-miR-1277-5p, hsa-miR-34c-5p, hsa-miR-9-5p, hsa-miR-5011-5p, hsa-miR-148b-3p, hsa-miR-495-3p, hsa-miR-4438, hsa-miR-4501
